repeat
Homo sapiens, Harmonizome dataset GeneRIF Biological Term Annotations

Set type: biological term
Association: gene-biological term associations from literature-supported statements describing functions of genes
Measurement: association by literature curation

Genes (549):
BRCA1, RPS2, ADGRV1, ARX, CD2BP2, RDX, IL4, CTCF, BARD1, TLE1, ATP2A1, TOX3, C4BPA, SNCA, AVPR1A, FUT2, MAPK1, F5, FHL3, LRRC26, HFE, IER3, HIF1A, INVS, C3AR1,
CYP21A2, GATA3, FBXW11, DRD3, MARK2, CD209, ATXN10, FBLN5, STAT6, ACAN, ANK2, HBB, SELPLG, MYB, ERVW-1, MEF2A, PAX6, BDNF, DNMT1, FMR1-AS1, S100A8, SPTBN2, COL2A1, ANKS1A, BIRC2,
KISS1R, ERCC1, BTRC, TF, ANKRD1, AMELY, HMOX1, NCOR2, ANAPC7, PMEL, FSHR, TBCEL, TCF4, CALCA, VASP, NOS3, ARFGAP1, IL1RN, HNF4A, DNAAF10, IRS3P, SRSF1, WDR62, MECOM, HIF1AN,
NFKBIA, CFTR, NR1H2, RUNX1, KIT, AREG, VLDLR, PSTPIP1, TPH1, MIR141, SEMG1, CD48, NLRP3, BAX, JUN, LRRC32, IL11, LAMP2, ARVCF, TH, IGF1, PIN1, TNKS2, FEN1, INHBA,
APOE, IMPACT, TNKS, SH2D2A, AHR, TPMT, AURKB, IL1B, TARDBP, TRPV6, AMH, LGI1, S100A12, APAF1, LRRC70, GRIK2, APC, AR, TERF2, CACNA1A, HDAC1, WDR5, LDLR, KMT2A, INS,
APOH, ANKRD17, NHLRC1, CSNK2A2, AIP, APOB, AFP, TRPV4, MAOA, NXF1, VIP, CTLA4, CNBP, MNX1, CEBPA, SEPTIN9, MAPRE3, SNAP25, IFNL3, PDCD10, ASPN, IKBKG, LARP7, GRIA2, KEAP1,
MUC1, TARBP1, CFH, CHRM3, TBP, PRDM1, GDNF, TERT, SMYD3, ATXN7, IFNAR1, EGFR, PXN, GEMIN5, PADI4, SLC6A4, NFKB1, MIF, MYCN, DRD1, ERBB2, XRCC4, BRCA2, F12, NOTCH1,
HNRNPH2, TPBG, TP73, IFNG, SUV39H1, CYBB, BCL11B, HOXD13, TLR2, CMA1, SCN9A, NOS1, F11, RIGI, RSPO3, DMBT1, KLK3, TTC7A, MDC1, VEGFA, LIG1, ADRB2, PLSCR1, SHANK3, LUM,
RELN, APOA5, TDP1, PRKCSH, LAMC2, SNCAIP, TERF1, EHMT1, IL13, ESRRG, PKP1, RBX1, GRN, ECM1, CSTB, PCBP2, FLG, NUP98, CETP, MUC6, VWA2, DNAJB11, PPP2R5C, HCLS1, TNFRSF10A,
PER3, ATXN1, CYP1A1, TRPV3, COMT, TTC5, ATXN3, BAIAP2L1, DAW1, FLT3, TUBB, RAD51, HMGB1, PCSK9, ADAMTS13, KPNA1, CLCN1, RELA, CASP1, CYP19A1, TOP1, WDR1, CBS, B3GALT5, ERBIN,
JUND, ST8SIA4, FGA, NEDD4, KDM2A, ANP32A, ALOX5, COL4A5, ATOX1, CCNT1, TLR4, PHLDA2, ALMS1, TOMM40, ATXN2, F13A1, MANBA, TTK, MBP, BOC, DAZ1, MSR1, CGGBP1, MMP13, ESR2,
SYNE1, DYNC1I1, TRAF2, MSX1, MSH3, NR5A2, SPRR3, TP63, PRNP, FN1, APEX1, SLC11A1, MARK1, NOTCH3, PAPSS1, DISC1, ATXN8OS, PLAUR, CYP11A1, CXCL2, POLG, LRRN1, SCAPER, KANK2, CD36,
NR1H3, FBN1, KDM4A, DRD5, MICB, CD2, GSTT2B, POLRMT, LMNA, HTR2A, CNOT12, PABPC1P2, LRRFIP2, AKT2, ATN1, DDX5, GH1, REN, POLD1, MS4A2, WT1, NFATC1, PRAME, OFD1, TYMS,
BMPR2, FLNB, RECQL5, FASLG, RPS6KA3, GABBR1, CYP2D6, PCA3, RP2, SCNN1B, BANP, MMS19, XPO1, RTEL1, SRSF4, SKP1, IGHE, PARP1, PLD1, OGT, RAI1, ARMCX1, MICA, TGFBR2, ITPR1,
LIG4, NEFH, FGFR1, MAVS, TNC, NCOA3, SLC46A1, PLEC, TNF, TUBB6, CASP9, EZR, PABPN1, UGT1A1, BEAN1, DMPK, CYP3A5, DRD4, HNF1A, HNRNPA2B1, MSN, TNRC6A, HDAC6, SPINK7, EPHA2,
USO1, NOS2, DMD, FBXL4, ADCY9, FLT1, BIRC3, THBS1, CDC27, MFN2, GSTP1, NUP50, CCN1, ERG, PLEKHG4, MAPT, HLA-E, TLR9, RXRA, WDR77, SRD5A2, PDYN, EGF, CDH1, BCL3,
CYP17A1, HIP1R, MMP9, LRRK2, MVP, CNR1, TBK1, NEWENTRY, FXN, CEL, MBTD1, LRWD1, PKD1, SIGMAR1, NCAM1, GRIN2A, TUBB4A, JPH3, RECQL4, NR3C2, CIITA, NR2C2, HBG1, GC, MAF,
IFNGR1, HLA-DRB1, CLEC4M, FIS1, KLK2, PRKDC, GBA1, USF1, ASXL1, GSTM1, CTNNBL1, ARMC8, ANKRD42, SLC6A3, KCNQ1OT1, MYC, POFUT2, USF2, TNRC6B, TRPA1, CDKN2A, TERC, DCN, CYP2C19, NIPA1,
POLR2A, GLMN, BIRC5, LGI4, POLK, ST13, CD55, KCNN3, MSH2, NSD1, POT1, HCFC1, POLB, CYP2E1, MET, HDAC3, HLA-DQB1, CASP4, HOXA13, PPARG, FLNA, GSTT1, S100A9, LEP, ELK1,
ASB9, SHBG, COTL1, DRD2, FBXL5, GSK3B, GNB3, FOXE1, CTHRC1, CTNNB1, LGALS8, TTC1, MIR146B, GAD2, ESR1, FMOD, JAG1, AKT1, VWF, MTHFR, SLC7A7, NOP56, KCNE1, SP3, FRA2A,
SMARCA2, SFTPB, OLIG1, PPP2R2B, CYP3A4, HTT, NPR3, APP, PHOX2B, TP53, DSPP, ECE1, C9orf72, VDR, CTDP1, TIMELESS, ATXN8, CCL11, HSP90AA1, GCLC, PRKN, CTNNBIP1, SERPINE1, SP1, GSTM2,
GTF2I, TJP1, PLD2, COMP, GP1BA, FMR1, WDR17, AKR1B1, TCERG1, CSF2RA, MUC7, CYP2C9, AFF3, NPPB, PAFAH1B1, RNASEL, GTF2B, HBA1, ZDHHC17, PCNA, FGB, AFF2, CSPG4, DHFR
